positive regulation of cholesterol storage (GO:0010886)
Rattus norvegicus, miEAA, GO Annotations indirect mature

microRNAs (4):
- rno-miR-125a-3p
- rno-miR-125a-5p
- rno-miR-30a-5p
- rno-miR-455-5p
